Organism: Xenopus tropicalis
Source: Alliance of Genome Resources disease annotations
Evidence codes: IEA electronic annotation

Associated genes (1):
- smn1 (survival of motor neuron 1): implicated via orthology, IEA based on SMN1 (Hsa)

Disease: adult spinal muscular atrophy
A spinal muscular atrophy that is characterized by progressive muscular weakness and motor disability that typically presents in the third decade of life and has material basis in mutations in the SMN1 or SMN2 genes that are required for the survival of motor neurons.
Identifier: DOID:0050529
Synonyms: SMA4; spinal muscular atrophy 4; spinal muscular atrophy, adult form; spinal muscular atrophy, proximal, adult, autosomal recessive; spinal muscular atrophy, type IV
Parent terms: is a autosomal recessive disease; is a spinal muscular atrophy
